Autosomal dominant Charcot-Marie-Tooth disease type 2Z ORPHA:466768
Homo sapiens, Enrichr library Orphanet Augmented 2021

Set type: genes associated with a disease
Resource: http://www.orphadata.org/

Genes (101):
- ACIN1 (apoptotic chromatin condensation inducer 1)
- ADNP (activity dependent neuroprotector homeobox)
- ANKRD11 (ankyrin repeat domain 11)
- ANKRD52 (ankyrin repeat domain 52)
- AP3D1 (adaptor related protein complex 3 subunit delta 1)
- ATXN2L (ataxin 2 like)
- BAZ1B (bromodomain adjacent to zinc finger domain 1B)
- BCL9 (BCL9 transcription coactivator)
- CABIN1 (calcineurin binding protein 1)
- CAD (carbamoyl-phosphate synthetase 2, aspartate transcarbamylase, and dihydroorotase)
- CHD4 (chromodomain helicase DNA binding protein 4)
- CHD8 (chromodomain helicase DNA binding protein 8)
- CIZ1 (CDKN1A interacting zinc finger protein 1)
- CKAP5 (cytoskeleton associated protein 5)
- CPSF1 (cleavage and polyadenylation specific factor 1)
- CRAMP1 (cramped chromatin regulator 1)
- DAZAP1 (DAZ associated protein 1)
- DDX42 (DEAD-box helicase 42)
- DGCR8 (DGCR8 microprocessor complex subunit)
- DIDO1 (death inducer-obliterator 1)
- DROSHA (drosha ribonuclease III)
- EDC3 (enhancer of mRNA decapping 3)
- EEF2 (eukaryotic translation elongation factor 2)
- EHMT2 (euchromatic histone lysine methyltransferase 2)
- EIF3B (eukaryotic translation initiation factor 3 subunit B)
- EP400 (E1A binding protein p400)
- FOXK2 (forkhead box K2)
- GCN1 (GCN1 activator of EIF2AK4)
- GTF3C1 (general transcription factor IIIC subunit 1)
- HCFC1 (host cell factor C1)
- HNRNPL (heterogeneous nuclear ribonucleoprotein L)
- HNRNPUL1 (heterogeneous nuclear ribonucleoprotein U like 1)
- HUWE1 (HECT, UBA and WWE domain containing E3 ubiquitin protein ligase 1)
- ILF3 (interleukin enhancer binding factor 3)
- IPO9 (importin 9)
- KHSRP (KH-type splicing regulatory protein)
- KPNB1 (karyopherin subunit beta 1)
- KRI1 (KRI1 homolog)
- LARP1 (La ribonucleoprotein 1, translational regulator)
- MCM3AP (minichromosome maintenance complex component 3 associated protein)
- MDC1 (mediator of DNA damage checkpoint 1)
- MORC2 (MORC family CW-type zinc finger 2)
- MYBBP1A (MYB binding protein 1a)
- NAT10 (N-acetyltransferase 10)
- NCAPD2 (non-SMC condensin I complex subunit D2)
- NONO (non-POU domain containing octamer binding)
- NUP188 (nucleoporin 188)
- PCBP2 (poly(rC) binding protein 2)
- PDCD11 (programmed cell death 11)
- PELP1 (proline, glutamate and leucine rich protein 1)
- PLCG1 (phospholipase C gamma 1)
- POLE (DNA polymerase epsilon, catalytic subunit)
- POLR1A (RNA polymerase I subunit A)
- POLR2A (RNA polymerase II subunit A)
- POLR3A (RNA polymerase III subunit A)
- POM121 (POM121 transmembrane nucleoporin)
- POM121C (POM121 transmembrane nucleoporin C)
- PPIL2 (peptidylprolyl isomerase like 2)
- PPRC1 (PPARG related coactivator 1)
- PRKCSH (PRKCSH beta subunit of glucosidase II)
- PRPF8 (pre-mRNA processing factor 8)
- PRR12 (proline rich 12)
- PRRC2A (proline rich coiled-coil 2A)
- PRRC2B (proline rich coiled-coil 2B)
- RPAP1 (RNA polymerase II associated protein 1)
- RRP1B (ribosomal RNA processing 1B)
- SAP130 (Sin3A associated protein 130)
- SEC16A (SEC16 homolog A, endoplasmic reticulum export factor)
- SETD1A (SET domain containing 1A, histone lysine methyltransferase)
- SETD5 (SET domain containing 5)
- SF1 (splicing factor 1)
- SF3B2 (splicing factor 3b subunit 2)
- SF3B3 (splicing factor 3b subunit 3)
- SMARCA4 (SWI/SNF related BAF chromatin remodeling complex subunit ATPase 4)
- SMARCC1 (SWI/SNF related BAF chromatin remodeling complex subunit C1)
- SMARCD1 (SWI/SNF related BAF chromatin remodeling complex subunit D1)
- SMPD4 (sphingomyelin phosphodiesterase 4)
- SNRNP200 (small nuclear ribonucleoprotein U5 subunit 200)
- SOX12 (SRY-box transcription factor 12)
- SRRM2 (serine/arginine repetitive matrix 2)
- SRRT (serrate, RNA effector molecule)
- SSRP1 (structure specific recognition protein 1)
- SUPT5H (SPT5 homolog, DSIF elongation factor subunit)
- SUPT6H (SPT6 homolog, histone chaperone and transcription elongation factor)
- SYMPK (symplekin scaffold protein)
- TAF4 (TATA-box binding protein associated factor 4)
- TBCD (tubulin folding cofactor D)
- TCOF1 (treacle ribosome biogenesis factor 1)
- TNPO2 (transportin 2)
- UBA1 (ubiquitin like modifier activating enzyme 1)
- UBAP2L (ubiquitin associated protein 2 like)
- UBE2O (ubiquitin conjugating enzyme E2 O)
- UBQLN4 (ubiquilin 4)
- UBTF (upstream binding transcription factor)
- USP7 (ubiquitin specific peptidase 7)
- WIZ (WIZ zinc finger)
- XPO5 (exportin 5)
- YLPM1 (YLP motif containing 1)
- ZC3H18 (zinc finger CCCH-type containing 18)
- ZMYM3 (zinc finger MYM-type containing 3)
- ZNF142 (zinc finger protein 142)
